Gene list: CAP1
Species: Homo sapiens
Database: Enrichr library BioPlex 2017
Set type: proteins that physically interact with the named protein or belong to its complex
Resource: http://bioplex.hms.harvard.edu/

Genes (10):
- BCL7A (BAF chromatin remodeling complex subunit BCL7A)
- BCL7C (BAF chromatin remodeling complex subunit BCL7C)
- CAP2 (cyclase associated actin cytoskeleton regulatory protein 2)
- ACTB (actin beta)
- TWF2 (twinfilin actin binding protein 2)
- ACTA1 (actin alpha 1, skeletal muscle)
- ACTA2 (actin alpha 2, smooth muscle)
- POTEI (POTE ankyrin domain family member I)
- CFL1 (cofilin 1)
- ACTBL2 (actin beta like 2)
